Disease: Frasier syndrome
Species: Mus musculus
Database: Alliance of Genome Resources disease annotations
Description: A syndrome that is characterized by gonadal dysgenesis, streak gonads, progressive focal segmental glomerulonephropathy and the development of urogenital cancers that is the result of mutation in the WT1 gene.
Identifier: DOID:0050438
Parent terms: is a autosomal dominant disease; is a syndrome; is a end stage renal disease; is a 46, XY Disorders of Sex Development
Evidence codes: IEA electronic annotation

Associated genes (1):
- Wt1 (WT1 transcription factor): implicated via orthology, IEA based on WT1 (Hsa)
